Set: anterior pretectal nucleus, ventral superficial part
Species: Mus musculus (genes given as human orthologs)
Database: Harmonizome dataset Allen Brain Atlas Adult Mouse Brain Tissue Gene Expression Profiles
Set type: tissue
Association: gene-tissue associations by differential expression of gene across tissues
Measurement: gene expression by in situ hybridization

High expression (980):
TACC3, IGHMBP2, SCAF11, DKK1, ELL3, TOMM40L, NID1, NFKBIL1, CKMT2, USPL1, SLC25A45, BCHE, ZC3H7B, MFAP5, NMNAT1, CTSF, LRCOL1, NYX, GBP6, BMAL2, LAMA1, CEL, WDR38, EFNA2, ZPLD1,
DMRT1, SLC13A3, VPS18, SLC38A11, ADAMTSL1, CCR2, ARR3, TSPOAP1, HDAC10, OR8H1, ADGRF4, EIF3L, ANGPTL3, PHEX, GRXCR1, PGM5, DSE, RAG1, C5orf46, TRIML1, HIPK4, SELENBP1, PIAS2, RPP40, FAM180A,
NR2E3, HORMAD1, SLC30A1, SLC30A8, SLC6A13, KPLCE, ITM2A, SLC22A25, COPS7B, KNL1, NFYC, SGCE, YBEY, PTGIS, PRSS58, NOTCH3, NT5C2, LRRC19, IL12RB2, ISYNA1, TMEM140, CYB561A3, DIAPH3, SERPIND1, GRP,
MICALL2, HAUS3, CES4A, DUOXA2, RAB19, MRI1, MRC1, IL10, MAD2L1, ACOT8, OPN4, SPATA46, NLRP4, TXK, ZNF35, MYL9, GPR141, NQO2, PARP3, BTNL2, ZNF580, UNC45B, KCNU1, OTOP3, ANGPTL2,
BTC, FCGRT, NR1H3, PRDM6, GARIN1B, ZNF638, COLEC12, UGT3A1, ITK, TCF19, CLEC12A, RASSF7, SH3TC2, MBTD1, KCTD19, CES3, AP3D1, PKIA, IFI16, TMEM150B, STYXL2, LRRC39, PWWP3B, ZBTB6, PP2D1,
EFCAB7, UTP4, AURKC, FCMR, COL1A2, PTPN6, SPMIP5, ZNF691, UBE2L6, RAD51D, NSF, BTBD7, C15orf40, SYTL3, GK, LRIG3, THOC1, REEP3, PRRG4, AXL, WDR44, ACKR5, DPY19L4, LEMD2, ARSI,
ECM2, NOXRED1, LYSET, UGT1A1, BLOC1S4, PROS1, NUDT17, PALLD, RRP9, OVCA2, KCNK6, USP36, ADCY10, BARX1, C15orf61, LIPI, MMP8, C1orf185, PHAF1, CYTL1, VSTM4, VWF, SEPTIN12, IL1R1, PRR9,
GCM1, SEPTIN10, FAM110C, OR4D5, ADGRE5, ECM1, TRMT44, FOXD1, SYAP1, PEX12, C1QA, CD93, LGSN, SPATA19, ZNF496, LYZ, PCDHGA4, TSLIG1, REEP2, CHDH, APOA2, RIPK1, PDCD1LG2, RFT1, NALCN,
TES, OR1M1, ETV2, PPP2R5D, ALG8, SPECC1, UACA, TAP2, OLFM4, PPP1R27, FYCO1, CALCRL, SMOC1, SIX5, CSHL1, AMIGO3, FBXO43, COL1A1, SLC23A2, VCAM1, CLPSL2, TNNT1, CDH19, CFAP276, KLHL30,
MYOC, LCN6, TKTL2, TAAR9, SLC8B1, LAT, CAPG, LOC102723899, TMEM61, SCX, NR1H4, CENPE, NOP2, RAD9B, MMS22L, NIBAN2, LRP4, VCL, ILDR1, SHISA9, TEX47, NME4, OTUD6A, AMDHD1, DTNA,
LRG1, TDRD5, FUCA1, CENPU, TMEM240, ZNF354C, SPON1, ABCA1, SLC6A12, IDI1, FZD2, PDXP, MTM1, PRELID2, FBN1, KIRREL1, SEMA3F, PRF1, LILRA5, NKPD1, SLC22A8, ASPG, CCDC121, SLAMF6, CCR8,
GNA12, TIFAB, EGFL6, FN1, ITGB7, LY86, CREB5, ZDHHC18, GJB2, ASF1A, KRT8, LOC100129520, CCDC17, C5AR2, TMEM171, EIF5A, MICAL2, VSIG8, TRIM68, GIP, PRXL2C, SLC6A20, IGFBP7, CTSC, WNT3A,
PTPN21, GJB6, LEPR, NLRP6, HIGD1C, ZNF804A, CHSY1, SOAT1, TNS3, TMEM181, CIP2A, ARHGAP28, HEPHL1, AMN, TNFRSF1A, TAAR2, RSBN1, BTBD6, GATA5, OTOP1, CPED1, HP, NAT8, NMI, KLHL25,
CYSRT1, OR52I2, TEX9, EDN1, GLRX2, PLAU, CD38, SUCLG2, EFEMP1, BST1, MAD2L1BP, ACTL9, HDAC2, ATF7IP2, TMEM82, DDX4, TOE1, JAK2, SCARF2, TTC21B, NT5C3B, SYPL2, LTBP4, PPIA, CLEC4G,
GCM2, NUP88, SRGAP1, IRF7, IGF2, SNX4, TSC22D2, AGFG1, NIFK, RNF135, SPARC, ZNF711, C7, CLDN18, RAPGEF3, SMC4, SASH3, ITGB2, CFL2, POLE2, HYAL2, CTNND1, MIOS, MOCS3, GFOD2,
ALDH1A2, WTIP, P2RX7, CIITA, SDHAF3, CCL20, C1QC, OOSP2, WNT9A, JRKL, PABPC4L, FAM89A, FOXH1, MXRA8, TM4SF4, PRMT7, CDC14B, HVCN1, TRPA1, AKAP3, PLAT, PKDREJ, UNC13C, ENG, DNAJC19,
MLLT6, DUSP18, ZDHHC16, RNF141, IL18R1, FAM47A, UGT2A1, AIRIM, CDH5, SERPINB7, RECQL, GOLPH3L, CFAP20DC, CBLN2, SLC16A12, ANGPTL7, CFH, WBP4, BPIFB3, ZNF658, NADK2, ZNF367, SOCS4, OSMR, ARL5C,
ADAM2, GNAT1, ELK4, KRT76, BCO1, TGIF2, NXT2, STOML3, GLI3, TMEM217, STX19, SLC43A1, ALOX12, ACY1, FOXC1, CPSF4L, MRO, LARP7, SLC29A1, EEPD1, TBX22, MITD1, LPCAT3, KLF2, IL33R,
KLF4, CYSLTR2, SERP1, CCDC158, ACTRT3, MFNG, PQBP1, CLP1, CHST11, RSL24D1, EPHX2, ZFHX3, CAVIN4, CFAP53, COMMD5, ECI1, CENATAC, DENND6A, C2, SACK1F, ITIH2, ADGRE1, TUSC1, CRNKL1, IRGM,
TSG101, SLC16A3, TNNI2, RHOH, GRN, THRAP3, AADAC, NSL1, ZFP41, CCDC136, TMEM64, POR, PCYT1A, KRTCAP3, ISLR2, PCNX1, CD14, ST14, OR4K2, HS2ST1, IFIT2, NRL, TIRAP, ADGRF5, ATP2C1,
NXNL2, CEP192, HEPH, HTRA3, TEDDM1, MYL2, AEBP1, SAP18, CRY1, GLI2, LIMA1, SLCO2B1, UVSSA, PTPRE, KRT25, CEP250, SH2D1A, SLC7A11, DUSP12, KATNA1, OLFML3, ARSA, KCNC2, IL24, NR1I3,
CST8, PLCZ1, RBP2, ADGRL3, UPP1, NEK3, ZC3H12A, ERAS, ZP3, KIF16B, PKD2L1, CFAP119, ABCA6, STK33, TK1, HIC1, AMN1, SLC22A12, PRKD2, ADAD2, LSP1, CDK2AP2, CAPRIN2, RHCG, MMP10,
TRMT10B, RASAL3, MRPS28, TSHZ1, CFAP90, RBP4, NIM1K, AMPD1, ZNF567, ZNF583, SPACA1, RPS27L, GAL3ST4, PTH2R, SASH1, ALOXE3, FCER2, ICOS, SERPING1, MUSTN1, CCR1, TBCCD1, ITGB3, ZNF780B, HSF2BP,
C8orf76, KLHL34, DMRT3, NUP85, KLF3, NME8, URB2, KCNK7, CIAO2A, TLX3, SLC26A11, SLC25A20, MS4A13, CCDC159, GOLT1A, CSTF3, BCAS1, TKFC, ABCA9, ZNF627, ANKLE1, MEGF6, ALOX5AP, TESPA1, CCN5,
MCOLN2, MNS1, PLCB4, POLR3GL, CNOT3, TMEM52B, CNGA1, TNFRSF18, YAE1, IL1RAP, GPR119, PDGFB, ARHGAP30, CFAP74, MZT1, ARPC5L, FLI1, COL4A6, OR3A3, STMND1, STAB1, ZMAT4, PCDHGA6, RFC2, CHD9,
STYK1, ZSWIM1, DAPL1, OR2T1, SLC27A3, ADGRD1, GAMT, THBD, CLMP, PSMB5, ZNF292, TCHHL1, PTPN3, ASXL3, FBLN5, MET, ASPRV1, WIPF1, NMU, ASTL, RNF111, SGF29, ADAP2, POLR3G, CDCP2,
VTN, FBLN1, SEMA3D, TICAM1, TIGD5, SPACA7, TBX19, TOX, ADAMTS14, ALDH7A1, TXNDC2, VIL1, TRIM26, CILK1, AK3, RGS16, CLCA1, FCRL1, LY6G6D, IZUMO1, TCF7L2, SUPT5H, TEK, CRIP1, TMEM221,
JHY, LCA5L, CALHM5, FCSK, CP, PRDX4, CD209, TEX12, PASK, FCER1A, SLC22A13, SERPINB13, PHF7, TMPRSS11D, CNMD, IGF2BP2, CPXM2, TMCC3, HK2, ANKRD65, QTMAN, DNLZ, NR3C2, CLEC4M, SURF6,
KREMEN1, AP1S3, GALNT5, MPPED2, ADAM29, RAP1GAP, COP1, RPAP2, MAGEE2, KLC3, RCSD1, MB21D2, NPAS4, AGPAT2, NRARP, TAF3, CAVIN1, SP6, CHAT, KRT27, TNFSF15, POU3F2, TLR6, TRIM8, TLCD4,
TSPO2, TRIB2, PIGM, ATP2C2, PDGFRB, KCNMB2, CCDC117, SCLY, NTAN1, PIWIL4, P2RX1, MYO1D, MCUB, DUS2, SPATA21, ACOT4, JDP2, THBS2, ORMDL1, SYCE2, ITGAL, NID2, OR4E2, HAL, CHP2,
CACNA1G, GIGYF2, TBCK, PIGN, CPS1, HOGA1, GZMK, PHGDH, CNFN, H3C15, ZNF750, SENP2, IL10RA, GCAT, BAIAP2L1, RHPN1, LDLRAP1, TBC1D21, TRIM21, CNOT10, PDE3B, GANC, LOC152586, PALM2AKAP2, CKAP4,
CCL19, ISLR, LYPD8, IFT57, STK4, RRAS2, PLEK2, BHLHE23, NINL, UTP11, PEAR1, VEGFC, OR51F2, GPR15, GRB14, PDP1, HES3, DDX6, CHFR, FGFBP3, BLNK, IL1RAPL2, F13B, OR4M1, ACSL1,
TERB1, UCHL1, CITED2, TLL1, LCN12, P2RY12, SLC15A1, LAPTM4A, IGFBP5, SLC2A1, CUX2, PWWP2A, VPS72, ZDHHC13, OR11H6, ALPK1, GSTM4, CCR9, AQP8, ITIH4, SLC2A4, GMDS, DOCK5, CEMIP, EPAS1,
SEPTIN5, PRELP, TSSK2, MAP7D3, ANKEF1, CNKSR1, ACSF3, VAX2, GGT7, RBAK, RAI2, ZNF524, NCKAP1L, TLE5, KIRREL3, NANS, IER3, CCDC12, ADAM20, CLMN, POP4, ANXA10, FBXW10, GLIS3, ZNF22,
PLEKHG1, TAF2, ZFYVE19, LHFPL6, CLIC1, GJC1, ELF1, ERCC6L, ADARB1, ATF7, ITGA11, UPK1A, RASL12, NOB1, EGFL7, TERF2IP, RUNX1T1, ERMAP, OR10P1, FIGNL1, SH2D6, RSRC1, TXNIP, GPR12, FBRSL1,
WDR73, SLC9A4, STARD6, PUS7L, FOXR2, NTNG1, SLC71A2, SEPTIN14, GTF2F1, LIPM, ACADSB, CYBA, SLC12A9, MEGF10, GGT6, IAPP, ROBO4, PARP14, EGFR, SLC26A6, CCDC182, TBC1D22A, UCP1, CNTF, GPR146,
OLFML1, FNDC8, MMP21, SOD3, C16orf78, HERC6, GRID2IP, DCAKD, RBP1, FAT4, TIE1, SPATA4, WASHC4, KLRD1, TGFB1, C10orf53, NECAB1, RNH1, ARHGAP6, LYG1, INO80, RASL10A, FITM1, BAX, CBY1,
TMIE, ZFP36, LY75, GASK1B, UCP3, CDCA5, GPN2, RAD9A, SERPINH1, FAAP24, RGS7, TMEM263, TTC36, CAD, INPP4B, LLGL2, AREL1, IRAG1, GPR132, MMP28, LCP2, ATM, FGF21, COMMD3-BMI1, CARNS1,
CYP2C9, CD300A, NEUROD6, ANKRD34C, RPA3, ANKRD40, GRAP, GINS4, CCDC177, LRRC25, RBM48, NEMP2, C8orf74, SIPA1L3, FAM221A, NELL1, NEK4, NIPAL1, ADAMTS19, ANKRD26, HLA-DQA1, CDNF, BSND, CUL1, TSTD1,
MYOCD, TMEM177, MEX3A, CD47, WFIKKN2

Low expression (612):
TMED3 TMEM185A GIMAP4 H1-2 CRYBG2 SRD5A3 YARS2 C2orf42 MSH4 FASTKD2 LSM3 AP1AR DNAH6 MRPS25 TM2D1 TTC9C UBE2Q2 C16orf86 SLC61A1 MED23 CEP89 BMPR1B HIBCH DRAM1 SIRT4
BCKDK VHL NRG4 DND1 PIGF RIDA CLN6 CELA2A DNAL1 MSH2 MARS2 OR4N5 RGS20 TNFRSF10A F7 TIGD3 ZNF799 PRPS2 TLX2 PFKFB3 PRDM4 BIRC5 BEAN1 THUMPD2 MYCT1
ZNF260 GHRH TBC1D19 DEPDC7 ADAT2 ING3 TCTN2 SRL FHAD1 CCL3L3 SMIM5 ATG16L1 GJA3 CCDC122 TRMT11 PRRX1 PDCD6 USO1 MTO1 TCP11L1 STAG2 BRCA2 NTN3 PNPT1 PYCR2
MINAR1 MPHOSPH9 TSPAN15 RUBCNL MIEN1 FPGS CCDC61 CEP55 B3GAT3 DENND3 BMP10 DIPK2A GATAD1 IDUA RPP25L MRPS23 PPP2CA PDPN CPNE3 DACH2 FAM53C MOB3A STX3 RIOX2 SPECC1L
ACP1 IGF1 CYB561D2 TOR2A NT5DC1 GNG10 TPP2 SENP5 TRARG1 FOLR2 TMEM121 SLC24A5 SPRTN APOO CTDP1 PCYT1B PIP5K1B HMBS RALA PIGK RNASEH1 SERTAD2 ARID3A ART4 FOXN4
ZNF879 SYNC NHEJ1 RABGAP1L EPM2A PAK5 MRPS2 EBPL MRPL21 RAB8A CASC3 TMEM204 FAM184A TNPO1 METTL9 NOTUM CIMAP1C CSPP1 INTS12 SDF2L1 LIN28B BCL2L13 H2AC15 EMC6 PRKAR2A
BBS5 PTRH2 DHX38 POLH ENY2 DNAAF19 FCN1 HOXB1 HPCAL1 EPPIN SLC17A2 PHB1 LPCAT2 OTUD4 DTWD2 LSG1 TYW3 ANKAR LPCAT1 MRPL9 HS3ST2 BABAM2 GINS1 LSM10 RALGPS1
ASB9 TACR2 FABP1 CCDC32 FANK1 TCFL5 PRSS50 ODAD3 LRRC27 RXYLT1 ME2 RALB IRF8 CAPSL DRC7 C20orf96 CCDC126 NOTCH4 UFD1 IRGC CHST10 FREM1 KCTD20 CNGA2 ATG12
MSH6 PTPN1 ZBTB41 CCDC178 CD72 UTP14A SNX13 GNS XKR6 NDUFB4 NME2 MIF ZC3H8 ACTL6A AASS STK40 RPS17 CYP24A1 EEF1E1 TEX22 CD3E CFAP69 SLC35F5 TEX261 APOM
PLSCR4 ANAPC13 IL36A CHSY3 GALNT2 POT1 NAV1 FILIP1 DIS3 THADA KDM4D PYY WDPCP DUSP9 PRAP1 DIP2C METTL23 FAM170A RNF38 BRAP SNRPD3 NSUN6 DNAJB7 ARMCX5 MGAT2
SELP HSD3B2 NAGK SPATA31G1 ERN1 NFKBID SMIM8 XIRP2 PRMT3 LOC100129361 FAM117A ZNF628 DDAH2 ACVR1 PATL2 BPIFB1 FMNL3 POLM SLITRK4 SLC25A36 EAF2 OSTM1 GPR75 MRPL18 SAXO4
FANCI AAR2 ASB14 MGARP PRDX2 RIIAD1 GPR62 ANKRD61 SNRPB2 DEGS1 ZNF408 DMBX1 MAOB C10orf90 VEPH1 ABCA4 KATNBL1 RB1CC1 ELMOD2 PHOX2A PRSS27 ERVFRD-1 ATG2A COL6A6 ZBTB40
LRRC14 ZNF444 TMEM62 IFT140 TGM5 PDE8A ZDHHC1 CD274 TRIM39 PROSER1 KLHL15 DDX47 MRPL12 SRPK3 CCDC185 NODAL SLC7A5 NHLRC3 QTGAL TYSND1 ALOX5 RAMAC PANX1 USP43 ERI1
SH3PXD2A PCDHB5 LEMD3 IFT27 FADS3 ACACB NDUFA7 GHRL ROR1 MIER2 APOBR SLC39A9 ABT1 AADACL4 CCL17 SPMAP2L ADGRG3 INHBE TTLL11 COPS6 REC114 MRPS33 OR1D2 CRYBA2 CIMIP5
H1-3 BPNT2 CMPK1 EID2B REV3L GPR6 TTK TRIM27 POLR2B AGBL4 CCDC71L PREX1 RPP14 TICRR CHEK2 PCBD2 LCOR RD3 NDUFAF1 XPNPEP2 ITGB1BP1 ADAMTS10 STK11IP MCTS1 GALC
SEPHS2 NTAQ1 OTULINL RAD18 C1orf159 PLK3 UBE2D3 AASDH GPR61 RPS27A TMEM120B PRPF18 ONECUT2 PARPBP TRIM72 TRIL SLC5A1 DNAJB4 STK3 ETFDH PRSS35 PROK2 TEX35 SIT1 TBX20
PCDHB14 HOXA2 NRBP1 CEP126 FDXR FAM228A ZFAND2A TAS2R16 CHMP3 IDH1 SLC38A7 SLC25A31 ADAMTS18 LRRC71 MFSD12 VCPKMT SEC23A BIRC2 PSMB4 HM13 PARP4 TASP1 ANKS3 SYK NAT10
HMCN1 ACER1 ANKS6 PLET1 MSRB3 SMARCA4 LMCD1 CPXM1 SLC33A1 TXNRD3 GALNT7 CASP8 DNHD1 MAP9 CHST7 PURG GUCY1B1 CEP295NL PSMD13 BARX2 PTGER1 MED21 RAPSN AKR1B1 FNIP2
PTP4A2 RSBN1L ATP23 DPP8 SCP2D1 LIMD1 ITPA MBD3 SALL1 KLHDC1 L3HYPDH CCNL1 CYP2U1 DENND4A DPH7 CCDC18 AGAP1 STXBP3 C4orf46 NUCB2 BLTP3A HACL1 ATG7 RETREG1 RBPJ
DNAJB9 IPO5 RDH12 CNIH2 CAND2 NIT2 CKAP2L TTC27 CAPN3 IGSF5 ALG10 PFAS GPRIN2 SMIM7 LYPLAL1 GABPB1 BACH2 SRR ALPK2 SCAP P2RX2 USP53 POPDC2 LARS2 ZNF592
APMAP DGUOK ARHGAP15 ST6GALNAC1 C2orf68 DIO1 RNF186 SLC71A1 ZNF142 DENND4C LMF1 RNF166 SEPTIN3 CTBS USP5 TONSL CHRNB1 DDX21 AANAT PIK3CG ZNF208 ZFC3H1 KRTCAP2 TCEA3 XCR1
MYO10 TPGS1 DNMT3A SCN7A CSNK1G2 ZNF395 EXOC5 TBX3 CPNE1 SPATA16 DYDC1 ABRAXAS2 TNFRSF14 PIERCE1 COMMD10 CHAC1 C22orf23 RANBP6 RAB39B SHQ1 PPP2R3C METTL5 SPMAP2 FOXS1 SRBD1
GSTCD WASF3 AAAS MRGPRX3 UBE2D2 CUL4A CHCHD4 NCOA7 IFT81 MRPL54 NPC1L1 METTL14 ALG6 FIBP KLHL14 CDK15 HSD17B10 TMEM247 UQCR10 EIF3D FTMT MOSPD2 ARL6 MRPL47 TIGD4
ENTPD5 IFIT1 UBXN11 SPTSSB MCM3AP TOP3A RAC2 PNPLA5 LOC100506944 CCDC127 NDUFC2 LGALS12 KIFC3 HOXB3 KRT84 MFSD11 LMLN SCAMP3 CDKN2B PRKRA TIMM13 GNB3 SPDEF GADD45GIP1 KBTBD12
HACD1 GLI1 MIA3 IARS2 CD3G FNDC10 WDR18 KRT14 TRPM5 GSPT2 PPCDC ODF2L
